Organism: Homo sapiens
Source: Enrichr library Rare Diseases AutoRIF Gene Lists
Set type: genes associated with a disease
Resource: https://amp.pharm.mssm.edu/geneshot/

Genes (47):
- ABCC6 (ATP binding cassette subfamily C member 6)
- ACE (angiotensin I converting enzyme)
- ADIPOQ (adiponectin, C1Q and collagen domain containing)
- ADIPOR1 (adiponectin receptor 1)
- ADIPOR2 (adiponectin receptor 2)
- ADRB1 (adrenoceptor beta 1)
- ADRB2 (adrenoceptor beta 2)
- AKAP10 (A-kinase anchoring protein 10)
- ALPL (alkaline phosphatase, biomineralization associated)
- BAD (BCL2 associated agonist of cell death)
- CA2 (carbonic anhydrase 2)
- CASP8 (caspase 8)
- CD19 (CD19 molecule)
- CD80 (CD80 molecule)
- CD86 (CD86 molecule)
- COIL (coilin)
- CRP (C-reactive protein)
- ELL (elongation factor for RNA polymerase II)
- ENPP1 (ectonucleotide pyrophosphatase/phosphodiesterase 1)
- F12 (coagulation factor XII)
- F7 (coagulation factor VII)
- FABP2 (fatty acid binding protein 2)
- GJA4 (gap junction protein alpha 4)
- GP1BA (glycoprotein Ib platelet subunit alpha)
- GPI (glucose-6-phosphate isomerase)
- HLA-A (major histocompatibility complex, class I, A)
- IDE (insulin degrading enzyme)
- INHA (inhibin subunit alpha)
- KIF6 (kinesin family member 6)
- KIT (KIT proto-oncogene, receptor tyrosine kinase)
- MAK (male germ cell associated kinase)
- MPG (N-methylpurine DNA glycosylase)
- MTHFR (methylenetetrahydrofolate reductase)
- MTOR (mechanistic target of rapamycin kinase)
- NT5E (5'-nucleotidase ecto)
- PCNA (proliferating cell nuclear antigen)
- PDGFB (platelet derived growth factor subunit B)
- PON1 (paraoxonase 1)
- PPARG (peroxisome proliferator activated receptor gamma)
- PPARGC1A (PPARG coactivator 1 alpha)
- PTEN (phosphatase and tensin homolog)
- SERPINC1 (serpin family C member 1)
- SOX2 (SRY-box transcription factor 2)
- STAR (steroidogenic acute regulatory protein)
- TNF (tumor necrosis factor)
- UBC (ubiquitin C)
- UTS2 (urotensin 2)

Gene set: ACDC
